Organism: Homo sapiens
Source: ChEA3 tissue library, osteoblast
Content: genes co-expressed with the factor in samples of this tissue

Co-expressed genes (300):
ANKIB1, ZNF417, DNAJC13, DMXL1, SNX13, USP34, BLTP1, TRPM7, WDFY3, SKIC3, CPLANE1, VPS13D, FRS2, WDR7, ACAP2, BRWD1, SPG11, INO80D, ATM, ATG2B, SHPRH, ZNF836, MACF1, SETX, BIRC6,
UBR2, HECTD1, SMG1, VPS50, VPS13C, KMT2C, HERC1, KIDINS220, CDK13, TULP4, MIB1, DST, EXOC4, ZNF708, MGA, OSBPL8, PIKFYVE, TBC1D12, ZNF780B, ZBED6, VPS13B, NBAS, ZYG11B, TOGARAM1, USP9X,
SLFN5, UBE4A, ZNF221, DENND1B, ZBTB37, DENND4C, MED13, ZBTB41, WASHC4, ZC3H11A, ARHGAP12, JMJD1C, LRRC37A16P, RAB11FIP1P1, HIPK3, BACH1, VPS8, ANKRD36, SLC30A7, SLC39A9, ZNF638, KIF27, DMXL2, MYO9A, VCPIP1,
SYDE2, LRBA, BRD10, FBXL4, HAPSTR1, ARFGEF2, ZNF652, INVS, CEP350, SLC4A7, PTPN14, RALGAPA1, MLH3, DOP1A, STXBP5, PARGP1, KDM5A, JMY, PTPN4, ZBTB20, ATAD2B, TBL1XR1, FER, UTRN, PTEN,
RANBP2, DDHD1, ERCC6L2, TTC34, RIMKLBP2, ZNF808, RASAL2, ANKRD36C, TDRD3, ATL3, LRIG2, DSE, ZNF91, CHD9, ZNF776, TMX2P1, TRAPPC8, ZNF236, ZNF624, KANSL1L, ZNF570, RB1CC1, UBR5, RP11-274B21.1, LRRC37B,
ZNF737, GAN, ANKRD44, TCP11L2, CCDC171, AKAP9, USP24, HSPD1P11, LNPEP, ATF2, DYNC2H1, ZNF805, ZNF148, NCOA2, RBMS3, RESF1, TNKS, PFKFB2, ATMIN, PHC3, DYRK1A, FBXO25, ADGB, UBN2, ZFYVE9,
KIAA0825, ZSCAN20, ZNF573, ZNF234, AC092881.1, N4BP2, VPS41, ECPAS, GDAP2, ZZZ3, RNF180, IARS1, MPDZ, BRAF, BBS9, ZSCAN31, CATSPERT, GPC6, PIK3C2A, RNF169, NUFIP2, FAM185A, ZXDA, DOCK1, TRIM13,
RAB3GAP2, AC000367.1, MKLN1, MBD5, UVRAG, DENND4A, EPS15, RP11-113D6.10, ASH1L, RP11-484L7.2, PCNX2, TTC3, MINDY4, SLC49A4, VWA8, ZNF484, ZNF407, ZNF81, TAOK1, ZMYM2, FMO5, RC3H1, GCSAML, SMG1P1, FAT1,
RUFY3, GPATCH2L, RO60, FAM151B, KCTD18, KLHL24, ANKRD36B, POFUT3, HEATR5B, ITSN2, BAZ2B, TNKS2, OR7E2P, MYCBP2, GAPVD1, RLIM, ARFGEF1, LRRC37A2, TET2, CDC42BPA, NNT, MIER1, RP11-792A8.3, MON2, ESR1,
TECRL, PFN1P2, XRN1, TTN, TRPS1, MAPK10, TIGD1, OR7E13P, ZNF623, CARMIL1, THADA, PTAR1, SATB2, LYST, MICU3, NEK10, RICTOR, CSPG4P10, SERINC5, SMG1P3, CCDC144CP, USP32, EFCAB13, PRSS23, N4BP2L2,
PTPN13, TMCC1, PDP1, CSPG4P11, LRP2BP, EBF1, ZNF549, NOTCH2, ZXDB, RHOBTB1, ZNF717, ZBTB10, SLC35F5, ARHGEF12, PIAS2, RAP2A, CSNK1A1, DUTP7, KANSL1, SLC16A7, EEA1, FRRS1, USF3, FNIP1, ZNF525,
AP000769.1, ZRANB1, SMG1P4, NF1, CREBRF, B3GALNT2, ZSCAN23, RP11-428G5.7, MAF, PLEKHM3, INSR, CHIC1, PYGO1, TBC1D5, GPATCH2, PCNX4, USP45, PTPDC1, SBNO1, KLHL11, CCDC7, CEP85L, ZNF800, MED13L, AKR1E2

Transcription factor: HMBOX1 (homeobox containing 1)
